Organism: Mus musculus
Source: miEAA, GO Annotations indirect mature

microRNAs (35):
- mmu-miR-10a-5p
- mmu-miR-10b-5p
- mmu-miR-1195
- mmu-miR-1199-5p
- mmu-miR-125a-3p
- mmu-miR-141-3p
- mmu-miR-1946b
- mmu-miR-19b-3p
- mmu-miR-200a-3p
- mmu-miR-290a-5p
- mmu-miR-292a-5p
- mmu-miR-297a-5p
- mmu-miR-3087-3p
- mmu-miR-3089-5p
- mmu-miR-3097-3p
- mmu-miR-3100-5p
- mmu-miR-329-3p
- mmu-miR-339-5p
- mmu-miR-34a-5p
- mmu-miR-34b-5p
- mmu-miR-34c-5p
- mmu-miR-362-3p
- mmu-miR-449a-5p
- mmu-miR-449b
- mmu-miR-449c-5p
- mmu-miR-450b-3p
- mmu-miR-466q
- mmu-miR-546
- mmu-miR-665-3p
- mmu-miR-706
- mmu-miR-709
- mmu-miR-717
- mmu-miR-741-3p
- mmu-miR-804
- mmu-miR-9-5p

microRNA set: positive regulation of natural killer cell activation (GO:0032816)
